GO term: DNA-(abasic site) binding
Species: Saccharomyces cerevisiae S288C
Database: Gene Ontology annotations
Description: Binding to a DNA site that has neither a purine nor a pyrimidine base. Apurinic sites can form spontaneously or when DNA glycosylase removes a damaged base.
Identifier: GO:0140431
Synonyms: DNA AP site binding; DNA-(apurinic site/apyrimidinic site) binding
Parent terms: is a damaged DNA binding
Aspect: molecular function
Evidence codes: IBA biological aspect of ancestor

Genes annotated directly (1):
- YMR114C (putative peptide hydrolase): enables, IBA
